Organism: Mus musculus
Source: miEAA, GO Annotations indirect mature

microRNAs (11):
- mmu-miR-182-5p
- mmu-miR-223-3p
- mmu-miR-27a-3p
- mmu-miR-25-3p
- mmu-miR-149-5p
- mmu-miR-34a-5p
- mmu-miR-743b-3p
- mmu-miR-15a-5p
- mmu-miR-324-3p
- mmu-miR-136-5p
- mmu-miR-743a-3p

microRNA set: positive regulation of proteasomal protein catabolic process (GO:1901800)
